Organism: Homo sapiens
Source: Harmonizome dataset Pathway Commons Protein-Protein Interactions
Set type: interacting protein
Association: protein-protein associations from low-throughput or high-throughput protein-protein interaction data
Measurement: association by data aggregation

Genes (105):
AKT2 WASF2 ITK FGF4 FGF10 FGFR3 BAIAP2 HLA-F CYFIP2 FGFR1OP2 FGF19 FGF3 PLCG1 PLCG2 FGF23 PPP1R16A UBC BCR SHC1 CD80 FGFR2 KLRC2 KLB FGF1 WASF1
CALR FYN TEC ZMYM2 CD28 BTK VAV3 ABI2 FGF2 TAPBP FCGR2A CD8A CD86 FGF5 RHOA FCGR3A ABI1 CD3G TXK SYK LCK RAC1 AKT1 VAV1 IGLC1
IGHG2 UBD FGF17 CD247 WASF3 FGF18 HLA-G FGF8 NCKAP1 B2M SOS1 IGHG1 TAP2 CPSF6 IGKC GAB2 FGF9 IGLC2 LAT CUX1 IGLC6 LRRFIP1 IGHG4 AKT3 FGFR1
LCP2 VAV2 IGLC3 FGFR4 KLRD1 IGHG3 FGF7 CEP43 IGKV4-1 GRB2 GRAP2 PDPK1 IGKV1-5 CANX GAB1 FCGR1A FGF16 TRIM24 KL FGF6 LAT2 FGF20 KLRC1 BRK1 CNTRL
MYO18A PDIA3 TRAPPC2 FGF22 TAP1

Gene set: HLA-E
major histocompatibility complex, class I, E. HLA-E belongs to the HLA class I heavy chain paralogues. This class I molecule is a heterodimer consisting of a heavy chain and a light chain (beta-2 microglobulin). The heavy chain is anchored in the membrane. HLA-E binds a restricted subset of peptides derived from the leader peptides of other class I molecules. The heavy chain is approximately 45 kDa and its gene contains 8 exons. Exon one encodes the leader peptide, exons 2 and 3 encode the alpha1 and alpha2 domains, which both bind the peptide, exon 4 encodes the alpha3 domain, exon 5 encodes the transmembrane region, and exons 6 and 7 encode the cytoplasmic tail. [provided by RefSeq, Jul 2008] (NCBI Entrez Gene Database, 3133)
Link: http://www.ncbi.nlm.nih.gov/gene/3133
